autosomal dominant intellectual developmental disorder 67
Drosophila melanogaster, Alliance of Genome Resources disease annotations

An autosomal dominant intellectual developmental disorder characterized by global developmental delay with variably impaired intellectual development apparent from infancy or early childhood that has material basis in heterozygous mutation in the GRIA1 gene on chromosome 5q33.

Identifier: DOID:0061040
Synonyms: autosomal dominant mental retardation 67; MRD67
Parent terms: is a autosomal dominant intellectual developmental disorder
Evidence codes: IEA electronic annotation

Associated genes (2):
- GluRIA (Glutamate receptor IA): implicated via orthology, IEA based on GRIA1 (Hsa)
- GluRIB (Glutamate receptor IB): implicated via orthology, IEA based on GRIA1 (Hsa)
